GO term: secretion
Species: Dictyostelium discoideum
Database: Gene Ontology annotations
Description: The controlled release of a substance by a cell or a tissue.
Identifier: GO:0046903
Parent terms: is a transport
Child terms with annotated genes: secretion by cell (74)
Aspect: biological process
Evidence codes: IMP mutant phenotype

Genes annotated directly (3):
- amtA (ammonium transporter): acts upstream of or within, IMP PMID:19108721
- amtB (ammonium transporter): acts upstream of or within, IMP PMID:19108721
- amtC (ammonium transporter): acts upstream of or within, IMP PMID:19108721

Further genes annotated to more specific terms (74):
rabZ, gxcB, proB, DDB_G0286703, DDB_G0274805, DDB_G0272746, exoc4, rabV, arcD, aarA, arcE, DDB_G0283369, rab8B, Dd5P4, mgp1, DDB_G0275889, nsfA, exoc8, exoc6, vmp1, apm3, rab8A, phgA, DDB_G0289909, p2xA,
pldG, lvsB, exoc2, DDB_G0279649, DDB_G0282861, scrA, DDB_G0283355, DDB_G0283855, racH, alrA, DDB_G0267948, DDB_G0272999, rab11A, DDB_G0282977, DDB_G0272600, vwkA, DDB_G0288569, phg1b, DDB_G0276319, DDB_G0279509, DDB_G0291161, syn1B, exoc7, arcA, exoc5,
arpC, ctsD, DDB_G0273951, syn1A, exoc1, cln5, proA, exoc3, arcC, cpnA, tmem167, grpA, arpB, rtoA, DDB_G0292878, vinA, rabX, myoB, spiA, sec1, mgp2, phg1a, vacB, arcB
